Organism: Candida albicans SC5314
Source: Gene Ontology annotations
Aspect: molecular function
Evidence codes: IBA biological aspect of ancestor; IEA electronic annotation

Genes annotated directly (3):
- CAALFM_C307460WA (protein serine/threonine phosphatase): enables, IEA; IBA
- CAALFM_C600700CA: enables, IBA
- SSU72: enables, IBA

GO term: RNA polymerase II CTD heptapeptide repeat phosphatase activity
Catalysis of the reaction: RNA polymerase II large subunit CTD heptapeptide repeat--phospho-L-serine/threonine (consensus YSPTSPS) + H2O = RNA polymerase II large subunit + phosphate.
Identifier: GO:0008420
Synonyms: CTD phosphatase activity; RNA polymerase II carboxy-terminal domain phosphatase activity
Parent terms: is a protein serine/threonine phosphatase activity; is a RNA polymerase II CTD heptapeptide repeat modifying activity
